# dilated cardiomyopathy 1P

Organism: Homo sapiens
Source: Alliance of Genome Resources disease annotations
Evidence codes: IAGP association of genotype and phenotype

A dilated cardiomyopathy that has material basis in mutation in the PLN gene on chromosome 6q22.

Associated genes (1):
- PLN (phospholamban): implicated, IAGP

Identifier: DOID:0110439
Synonyms: CMD1P
Parent terms: is a monogenic disease; is a dilated cardiomyopathy
